Organism: Homo sapiens
Source: Probes & Drugs

Targets (16):
- ALDH1A1 (aldehyde dehydrogenase 1 family member A1): biochemical pActivity 4.75
- ALOX15 (arachidonate 15-lipoxygenase): biochemical pActivity 5.4
- APEX1 (apurinic/apyrimidinic endodeoxyribonuclease 1): biochemical pActivity 6.8
- BLM (BLM RecQ like helicase): biochemical pActivity 5.05
- CASP7 (caspase 7): biochemical pActivity 4.8
- FBXO3 (F-box protein 3): biochemical pActivity 4.8
- FOLH1 (folate hydrolase 1): biochemical pActivity 6.4
- HPGD (15-hydroxyprostaglandin dehydrogenase): biochemical pActivity 4.85
- HSD17B10 (hydroxysteroid 17-beta dehydrogenase 10): biochemical pActivity 4.9
- KDM4E (lysine demethylase 4E): biochemical pActivity 4.9
- KMT2A (lysine methyltransferase 2A): biochemical pActivity 4.95
- MAPK1 (mitogen-activated protein kinase 1): biochemical pActivity 4.6
- MAPT (microtubule associated protein tau): biochemical pActivity 4.75
- MEN1 (menin 1): biochemical pActivity 4.95
- RECQL (RecQ like helicase): biochemical pActivity 5.6
- TDP1 (tyrosyl-DNA phosphodiesterase 1): biochemical pActivity 6.9

Compound: DL-Dopa
